# FGFR1 (fibroblast growth factor receptor 1)

Organism: Homo sapiens
Source: KEA3, Cheng.KSIN library
Content: kinase-substrate interactions compiled by Cheng and colleagues

Substrates (24):
- NEUROD1 (neuronal differentiation 1)
- CTTN (cortactin)
- RPS10 (ribosomal protein S10)
- HLCS (holocarboxylase synthetase)
- CSRP3 (cysteine and glycine rich protein 3)
- EIF4H (eukaryotic translation initiation factor 4H)
- LSR (lipolysis stimulated lipoprotein receptor)
- HCLS1 (hematopoietic cell-specific Lyn substrate 1)
- CSDE1 (cold shock domain containing E1)
- LDHA (lactate dehydrogenase A)
- EXOSC5 (exosome component 5)
- DDX6 (DEAD-box helicase 6)
- ANXA2 (annexin A2)
- RPS6KA3 (ribosomal protein S6 kinase A3)
- BCAR1 (BCAR1 scaffold protein, Cas family member)
- XPR1 (xenotropic and polytropic retrovirus receptor 1)
- SYNCRIP (synaptotagmin binding cytoplasmic RNA interacting protein)
- MTA1 (metastasis associated 1)
- PRKAR1A (protein kinase cAMP-dependent type I regulatory subunit alpha)
- PLCG1 (phospholipase C gamma 1)
- PDK1 (pyruvate dehydrogenase kinase 1)
- ZMYM2 (zinc finger MYM-type containing 2)
- MOK (MOK protein kinase)
- ANKS1A (ankyrin repeat and sterile alpha motif domain containing 1A)
